GO term: late endosome to Golgi transport
Species: Sus scrofa
Database: Gene Ontology annotations
Description: The directed movement of substances from late endosomes to the Golgi.
Identifier: GO:0034499
Synonyms: prevacuolar endosome to Golgi transport; PVE to Golgi transport
Parent terms: is a retrograde transport, endosome to Golgi; is a Golgi vesicle transport
Aspect: biological process
Evidence codes: IBA biological aspect of ancestor; IEA electronic annotation

Genes annotated directly (3):
- GCC2 (GRIP and coiled-coil domain containing 2): involved in, IBA; IEA
- RAB7B (RAB7B, member RAS oncogene family): involved in, IEA
- SGSM2 (small G protein signaling modulator 2): involved in, IEA
